# Elevated expression in upper rhombic lip (brain cell type)

Organism: Homo sapiens
Source: Human Protein Atlas

Genes (249):
- CDC42BPG: (group enriched, 9.8 nCPM)
- SLC22A31 (solute carrier family 22 member 31): (cell type enriched, 59.8 nCPM)
- PDZK1: (cell type enhanced, 24.4 nCPM)
- SLC46A2: (cell type enhanced, 3.6 nCPM)
- LMNTD2: (cell type enhanced, 6.7 nCPM)
- CA10: (cell type enhanced, 1773.4 nCPM)
- FOXD4 (forkhead box D4): (cell type enhanced, 1.1 nCPM)
- CYP26B1 (cytochrome P450 family 26 subfamily B member 1): (group enriched, 22.7 nCPM)
- FAM131C: (cell type enhanced, 32.2 nCPM)
- KRT31: (group enriched, 17.1 nCPM)
- ENSG00000268790: (cell type enhanced, 1.1 nCPM)
- PGAM2: (cell type enhanced, 21.0 nCPM)
- UNC13C: (cell type enhanced, 2153.8 nCPM)
- CTRC: (cell type enhanced, 1.0 nCPM)
- MAP1LC3B2: (cell type enhanced, 40.6 nCPM)
- CD300LF: (cell type enhanced, 24.7 nCPM)
- POLB: (cell type enhanced, 189.9 nCPM)
- SKA1: (cell type enhanced, 1.3 nCPM)
- TUBB4A (tubulin beta 4A class IVa): (cell type enhanced, 191.0 nCPM)
- ENSG00000258691: (cell type enhanced, 3.0 nCPM)
- GALNT12: (cell type enhanced, 47.9 nCPM)
- TENM1: (cell type enhanced, 821.9 nCPM)
- C11orf52: (cell type enhanced, 5.7 nCPM)
- MPP3: (cell type enhanced, 59.1 nCPM)
- IZUMO1: (cell type enhanced, 2.8 nCPM)
- CADPS2: (cell type enriched, 4043.5 nCPM)
- WSCD2: (cell type enhanced, 200.0 nCPM)
- SVEP1: (cell type enhanced, 269.8 nCPM)
- AQP7 (aquaporin 7): (cell type enhanced, 7.1 nCPM)
- ENSG00000272297: (cell type enhanced, 8.1 nCPM)
- RHBG: (cell type enriched, 32.1 nCPM)
- NEUROD1: (cell type enriched, 14.2 nCPM)
- GABRA6: (cell type enhanced, 194.6 nCPM)
- CLEC4G: (cell type enhanced, 16.2 nCPM)
- ESPNL: (cell type enhanced, 4.7 nCPM)
- CA9: (cell type enriched, 12.8 nCPM)
- ZBTB18: (cell type enhanced, 370.5 nCPM)
- TMEM61: (cell type enhanced, 6.9 nCPM)
- PTCHD1: (cell type enhanced, 156.6 nCPM)
- ENO3: (cell type enhanced, 12.2 nCPM)
- ANKS4B: (cell type enhanced, 8.5 nCPM)
- GRIN2C: (cell type enhanced, 99.1 nCPM)
- CLEC18A: (cell type enhanced, 1.0 nCPM)
- CLDN9: (cell type enhanced, 4.8 nCPM)
- EN2: (group enriched, 38.7 nCPM)
- LRRC3B: (cell type enhanced, 346.1 nCPM)
- C19orf81: (cell type enhanced, 16.6 nCPM)
- PPP1R37: (cell type enhanced, 1.2 nCPM)
- CLCNKB: (cell type enhanced, 1.9 nCPM)
- RCAN3: (cell type enhanced, 84.8 nCPM)
- BTG1: (cell type enhanced, 249.1 nCPM)
- MYZAP: (group enriched, 1.3 nCPM)
- SYNE4: (group enriched, 19.1 nCPM)
- BARHL2: (cell type enriched, 19.4 nCPM)
- PAX6: (group enriched, 135.0 nCPM)
- ARSJ: (cell type enhanced, 139.7 nCPM)
- FSBP: (cell type enhanced, 1.4 nCPM)
- MGARP: (cell type enhanced, 8.3 nCPM)
- CRHR1: (cell type enhanced, 60.7 nCPM)
- CNTN6: (cell type enhanced, 532.0 nCPM)
- MEIS1: (cell type enhanced, 403.4 nCPM)
- FZD7: (cell type enhanced, 35.8 nCPM)
- HS3ST1: (cell type enhanced, 122.7 nCPM)
- C20orf204: (cell type enhanced, 12.7 nCPM)
- CBLN1 (cerebellin 1 precursor): (cell type enriched, 168.6 nCPM)
- PLPP4: (cell type enhanced, 170.1 nCPM)
- CBLN3: (cell type enriched, 190.6 nCPM)
- NKX6-3: (cell type enhanced, 2.4 nCPM)
- ZNF521: (cell type enhanced, 967.5 nCPM)
- CAMK4: (cell type enhanced, 1533.2 nCPM)
- GALNT9: (cell type enhanced, 106.4 nCPM)
- ABRA: (cell type enhanced, 1.7 nCPM)
- TSPAN15: (cell type enhanced, 71.7 nCPM)
- CCDC88B: (cell type enhanced, 35.9 nCPM)
- OIT3: (cell type enhanced, 6.3 nCPM)
- TCF19: (cell type enhanced, 7.6 nCPM)
- KASH5: (cell type enriched, 9.8 nCPM)
- CELA2A: (cell type enhanced, 1.4 nCPM)
- XKR7: (cell type enhanced, 32.0 nCPM)
- LCN8: (group enriched, 5.7 nCPM)
- PRSS3: (cell type enhanced, 82.0 nCPM)
- NREP: (cell type enhanced, 391.6 nCPM)
- PRR35 (proline rich 35): (group enriched, 42.8 nCPM)
- COL13A1: (cell type enhanced, 59.8 nCPM)
- BIRC5: (cell type enhanced, 1.0 nCPM)
- LAMC2: (cell type enhanced, 8.5 nCPM)
- SOCS5: (cell type enhanced, 1.1 nCPM)
- CHD7: (cell type enhanced, 607.1 nCPM)
- CHGB: (cell type enhanced, 434.7 nCPM)
- TMEM266: (cell type enhanced, 291.2 nCPM)
- GCOM1: (cell type enhanced, 6.0 nCPM)
- STRC: (cell type enhanced, 15.9 nCPM)
- UNCX: (cell type enhanced, 28.9 nCPM)
- FSTL5: (cell type enhanced, 3379.9 nCPM)
- MAB21L1: (cell type enhanced, 31.3 nCPM)
- CRX: (group enriched, 1.1 nCPM)
- SEL1L3 (SEL1L family member 3): (cell type enhanced, 382.3 nCPM)
- CDH18: (cell type enhanced, 4848.5 nCPM)
- RAB37: (cell type enhanced, 234.0 nCPM)
- USP44: (cell type enhanced, 31.3 nCPM)
- BLACAT1: (group enriched, 3.3 nCPM)
- GABRR3: (cell type enhanced, 1.5 nCPM)
- KCND2 (potassium voltage-gated channel subfamily D member 2): (cell type enhanced, 5357.6 nCPM)
- KCTD14: (cell type enhanced, 1.6 nCPM)
- UCP1: (cell type enhanced, 2.8 nCPM)
- SYT9: (cell type enhanced, 251.1 nCPM)
- ZP2: (cell type enriched, 17.1 nCPM)
- ZIC5: (cell type enhanced, 70.7 nCPM)
- SHF: (cell type enhanced, 79.5 nCPM)
- MSR1: (group enriched, 274.6 nCPM)
- CHN2: (cell type enhanced, 2324.6 nCPM)
- CRYBA4: (cell type enhanced, 1.9 nCPM)
- MEGF11: (group enriched, 336.4 nCPM)
- CDH15: (cell type enriched, 63.9 nCPM)
- PATJ: (cell type enhanced, 969.6 nCPM)
- UBTD2: (cell type enhanced, 161.8 nCPM)
- ADAMTS5: (cell type enhanced, 42.2 nCPM)
- BDKRB2: (cell type enhanced, 11.8 nCPM)
- CCDC175: (group enriched, 260.7 nCPM)
- TRIM72: (cell type enriched, 12.2 nCPM)
- CALN1: (cell type enhanced, 1901.0 nCPM)
- LMAN1L: (cell type enhanced, 2.5 nCPM)
- GPRC5C (G protein-coupled receptor class C group 5 member C): (group enriched, 49.1 nCPM)
- TSPAN9: (cell type enhanced, 227.3 nCPM)
- PCSK9: (group enriched, 8.0 nCPM)
- FLT3: (cell type enhanced, 84.5 nCPM)
- FUT1: (cell type enhanced, 3.2 nCPM)
- VSX1: (group enriched, 19.5 nCPM)
- INSM1: (cell type enhanced, 15.7 nCPM)
- ERFE: (cell type enhanced, 3.5 nCPM)
- ASB15: (cell type enhanced, 3.0 nCPM)
- CXCL13: (cell type enhanced, 15.6 nCPM)
- ZIC4: (cell type enhanced, 128.2 nCPM)
- ITPRIPL1: (group enriched, 4.7 nCPM)
- MTCL1: (cell type enhanced, 722.9 nCPM)
- METTL21C: (cell type enhanced, 1.3 nCPM)
- SHISA8: (cell type enhanced, 99.7 nCPM)
- CAMKK2 (calcium/calmodulin dependent protein kinase kinase 2): (cell type enhanced, 220.7 nCPM)
- GCSAML: (cell type enhanced, 13.2 nCPM)
- ENSG00000285283: (group enriched, 16.7 nCPM)
- MAP6D1: (group enriched, 40.0 nCPM)
- NRIP2: (cell type enhanced, 17.8 nCPM)
- CA4: (group enriched, 89.9 nCPM)
- IL16: (cell type enhanced, 327.7 nCPM)
- ATP4A: (group enriched, 12.6 nCPM)
- CCNG2: (cell type enhanced, 121.0 nCPM)
- GFRA3: (cell type enhanced, 3.1 nCPM)
- SLC36A1: (cell type enhanced, 150.8 nCPM)
- LIMA1: (cell type enhanced, 441.7 nCPM)
- C5orf46: (group enriched, 4.5 nCPM)
- RNF122: (cell type enhanced, 18.7 nCPM)
- CDON: (cell type enhanced, 266.1 nCPM)
- ADAMTS16: (cell type enhanced, 219.0 nCPM)
- PAGR1: (cell type enhanced, 4.8 nCPM)
- LHX1: (cell type enhanced, 74.7 nCPM)
- RELN: (cell type enhanced, 1671.0 nCPM)
- DISP2: (cell type enhanced, 96.7 nCPM)
- CST6: (cell type enhanced, 1.3 nCPM)
- TMC2 (transmembrane channel like 2): (cell type enhanced, 52.8 nCPM)
- GABRD (gamma-aminobutyric acid type A receptor subunit delta): (cell type enhanced, 165.5 nCPM)
- FGF3: (cell type enriched, 3.5 nCPM)
- SCNN1G: (cell type enhanced, 12.1 nCPM)
- EPB41: (cell type enhanced, 737.3 nCPM)
- CRTAM: (cell type enhanced, 146.2 nCPM)
- RBFOX3: (cell type enhanced, 1134.8 nCPM)
- NEUROD2: (cell type enhanced, 59.8 nCPM)
- RIT2: (cell type enhanced, 1321.7 nCPM)
- ZNF600: (cell type enhanced, 40.6 nCPM)
- UBASH3B: (cell type enhanced, 448.8 nCPM)
- TSPAN18: (cell type enhanced, 113.2 nCPM)
- VSIG10L2: (cell type enhanced, 2.2 nCPM)
- ARHGAP19: (cell type enhanced, 1.0 nCPM)
- MMP24: (cell type enhanced, 194.8 nCPM)
- KCNJ12: (cell type enhanced, 44.5 nCPM)
- EXPH5: (cell type enhanced, 208.1 nCPM)
- LRRC26: (cell type enriched, 9.6 nCPM)
- ALS2: (cell type enhanced, 396.1 nCPM)
- LDAF1: (cell type enhanced, 35.3 nCPM)
- TSPAN1: (cell type enhanced, 5.0 nCPM)
- CALCB: (cell type enhanced, 50.4 nCPM)
- SLC13A1: (cell type enhanced, 1.2 nCPM)
- USP3: (cell type enhanced, 395.1 nCPM)
- ULBP1: (cell type enhanced, 1.1 nCPM)
- MDGA1: (cell type enhanced, 125.2 nCPM)
- COL27A1: (group enriched, 172.2 nCPM)
- SLC16A9: (group enriched, 67.1 nCPM)
- HPDL (4-hydroxyphenylpyruvate dioxygenase like): (cell type enhanced, 2.0 nCPM)
- RBP3: (group enriched, 1.6 nCPM)
- FGF5: (cell type enhanced, 67.6 nCPM)
- GRM4: (cell type enhanced, 493.8 nCPM)
- GLCE: (cell type enhanced, 513.0 nCPM)
- KCNA1: (cell type enhanced, 2.9 nCPM)
- KRT19: (cell type enhanced, 10.4 nCPM)
- PRSS51: (cell type enhanced, 67.6 nCPM)
- LDLRAP1: (cell type enhanced, 65.0 nCPM)
- ELK3: (group enriched, 54.8 nCPM)
- TNK1: (cell type enhanced, 4.9 nCPM)
- ACP7: (cell type enhanced, 18.8 nCPM)
- RIMS1: (cell type enhanced, 3566.2 nCPM)
- MNX1: (cell type enhanced, 1.4 nCPM)
- CDH22: (cell type enhanced, 203.5 nCPM)
- TLX3: (cell type enriched, 11.1 nCPM)
- BARHL1: (group enriched, 17.7 nCPM)
- NXPH4: (cell type enhanced, 15.4 nCPM)
- GALNT5 (polypeptide N-acetylgalactosaminyltransferase 5): (group enriched, 75.4 nCPM)
- IGF2BP2: (cell type enhanced, 109.8 nCPM)
- KCP: (cell type enriched, 63.7 nCPM)
- TRIM55: (group enriched, 11.8 nCPM)
- OXT: (group enriched, 11.5 nCPM)
- SPINT1: (cell type enhanced, 6.0 nCPM)
- SPTBN5: (cell type enhanced, 11.5 nCPM)
- AFMID: (group enriched, 42.5 nCPM)
- GRB7: (group enriched, 5.7 nCPM)
- CERKL: (group enriched, 126.3 nCPM)
- ETV1: (cell type enhanced, 760.4 nCPM)
- CCNP: (cell type enhanced, 10.1 nCPM)
- PYDC1: (cell type enhanced, 8.2 nCPM)
- DPF3: (cell type enhanced, 346.5 nCPM)
- CHRNB3: (cell type enhanced, 32.9 nCPM)
- ZNF385D: (cell type enhanced, 5757.5 nCPM)
- H4C3: (cell type enhanced, 72.4 nCPM)
- KCNK9 (potassium two pore domain channel subfamily K member 9): (cell type enhanced, 107.4 nCPM)
- TIAM1: (cell type enhanced, 2286.5 nCPM)
- CHAD: (cell type enhanced, 10.0 nCPM)
- ADAMTS18 (ADAM metallopeptidase with thrombospondin type 1 motif 18): (cell type enhanced, 304.2 nCPM)
- SYNGR4: (cell type enhanced, 3.0 nCPM)
- ANK1: (cell type enhanced, 286.0 nCPM)
- SPMIP1: (cell type enhanced, 4.4 nCPM)
- ZNF556: (group enriched, 12.7 nCPM)
- GDNF: (cell type enhanced, 6.5 nCPM)
- PKIB: (cell type enhanced, 374.0 nCPM)
- VAX2: (group enriched, 15.9 nCPM)
- SAMD14: (cell type enhanced, 46.0 nCPM)
- CHRNA6: (cell type enhanced, 13.3 nCPM)
- AIPL1: (cell type enhanced, 1.3 nCPM)
- CCNJL: (cell type enhanced, 104.9 nCPM)
- OR52A5: (cell type enhanced, 1.0 nCPM)
- KCNK1: (cell type enhanced, 616.1 nCPM)
- SCNN1B: (cell type enhanced, 3.7 nCPM)
- FAT2: (cell type enriched, 379.8 nCPM)
- VWC2: (cell type enhanced, 447.0 nCPM)
- EOMES: (group enriched, 20.3 nCPM)
- LURAP1L: (cell type enhanced, 116.0 nCPM)
- AKAIN1: (cell type enhanced, 67.6 nCPM)
- MRLN: (group enriched, 22.4 nCPM)
- SLC26A5 (solute carrier family 26 member 5): (cell type enhanced, 69.8 nCPM)
- SYT4: (cell type enhanced, 236.5 nCPM)
- PRAG1: (cell type enhanced, 265.7 nCPM)
- ZIC2 (Zic family zinc finger 2): (cell type enhanced, 149.3 nCPM)
